Organism: Homo sapiens
Source: Enrichr library PheWeb 2019
Set type: genes mapped to variants associated with a trait
Resource: http://pheweb.sph.umich.edu/

Genes (29):
- PACRG (parkin coregulated)
- VEGFA (vascular endothelial growth factor A)
- SLC10A7 (solute carrier family 10 member 7)
- CDH2 (cadherin 2)
- JPH3 (junctophilin 3)
- SOX6 (SRY-box transcription factor 6)
- AGA (aspartylglucosaminidase)
- GRID2 (glutamate ionotropic receptor delta type subunit 2)
- SEL1L (SEL1L adaptor subunit of SYVN1 ubiquitin ligase)
- MIPOL1 (mirror-image polydactyly 1)
- RBM19 (RNA binding motif protein 19)
- PALM2AKAP2 (PALM2 and AKAP2 fusion)
- CPOX (coproporphyrinogen oxidase)
- RPL34 (ribosomal protein L34)
- STIM2 (stromal interaction molecule 2)
- RPS24 (ribosomal protein S24)
- CNTNAP2 (contactin associated protein 2)
- KAT2A (lysine acetyltransferase 2A)
- TNR (tenascin R)
- RBFOX3 (RNA binding fox-1 homolog 3)
- RAB11FIP2 (RAB11 family interacting protein 2)
- NPAS2 (neuronal PAS domain protein 2)
- HDAC9 (histone deacetylase 9)
- SLITRK1 (SLIT and NTRK like family member 1)
- OSGIN1 (oxidative stress induced growth inhibitor 1)
- F13A1 (coagulation factor XIII A chain)
- KANK1 (KN motif and ankyrin repeat domains 1)
- CAP2 (cyclase associated actin cytoskeleton regulatory protein 2)
- TENM2 (teneurin transmembrane protein 2)

Gene set: Chemotherapy
